Organism: Homo sapiens
Source: Alliance of Genome Resources disease annotations
Evidence codes: IAGP association of genotype and phenotype

Associated genes (1):
- KLF1 (KLF transcription factor 1): implicated, IAGP

Disease: congenital dyserythropoietic anemia type IVa
A congenital dyserythropoietic anemia characterized by ineffective erythropoiesis and hemolysis resulting in anemia and abnormal erythroblast morphology that has material basis in heterozygous mutation in the KLF1 gene on chromosome 19p13.13.
Identifier: DOID:0111400
Synonyms: ANEMIA, CONGENITAL, WITH HEREDITARY PERSISTENCE OF FETAL AND EMBRYONIC HEMOGLOBIN; CDA due to KLF1 mutation; CDAN4A; CDA, type IVa; congenital dyserythropoietic anaemia due to KLF1 mutation; congenital dyserythropoietic anemia due to KLF1 mutation
Parent terms: is a autosomal dominant disease; is a congenital dyserythropoietic anemia
